Organism: Homo sapiens
Source: Enrichr library PFOCR Pathways 2023
Set type: genes read from a pathway figure of a published paper
Resource: https://pfocr.wikipathways.org/

Genes (11):
- IL12B (interleukin 12B)
- IL23A (interleukin 23 subunit alpha)
- IL23R (interleukin 23 receptor)
- JAK2 (Janus kinase 2)
- NFKBIA (NFKB inhibitor alpha)
- REL (REL proto-oncogene, NF-kB subunit)
- STAT3 (signal transducer and activator of transcription 3)
- TNFAIP3 (TNF alpha induced protein 3)
- TNIP1 (TNFAIP3 interacting protein 1)
- TRAF3IP2 (TRAF3 interacting protein 2)
- TYK2 (tyrosine kinase 2)

Gene list: PMC4706579 F3
Study: PMC4706579
